# SG_8 iModulon

Organism: Mycobacterium tuberculosis H37Rv
Source: iModulonDB, dataset modulome
Method: independent component analysis of an RNA expression compendium
Expression variance explained: 0.10%

Member genes:
- Rv1116: hypothetical protein
- Rv1717: hypothetical protein [Function unknown]
- Rv1735c: membrane protein [Inorganic ion transport and metabolism]

Function: Single Gene iModulon 8
Category: Single Gene
Overlap with the known regulon: precision 0%, recall 0%
